Organism: Xenopus laevis
Source: Alliance of Genome Resources disease annotations
Evidence codes: IEA electronic annotation

Associated genes (76):
- apoc1.L (apolipoprotein C-I L homeolog): implicated via orthology, IEA based on APOC1 (Hsa)
- apoe.L (apolipoprotein E L homeolog): implicated via orthology, IEA based on APOE (Hsa)
- apoe.S (apolipoprotein E S homeolog): implicated via orthology, IEA based on APOE (Hsa)
- bdnf.L (brain-derived neurotrophic factor L homeolog): implicated via orthology, IEA based on BDNF (Hsa)
- bdnf.S (brain-derived neurotrophic factor S homeolog): implicated via orthology, IEA based on BDNF (Hsa)
- c3.L (complement C3 L homeolog): marker via orthology, IEA based on C3 (Hsa)
- c3.S (complement C3 S homeolog): marker via orthology, IEA based on C3 (Hsa)
- casp1.L (caspase 1 L homeolog): implicated via orthology, IEA based on CASP1 (Hsa)
- casp1.S (caspase 1 S homeolog): implicated via orthology, IEA based on CASP1 (Hsa)
- ccl20.L (C-C motif chemokine ligand 20 L homeolog): marker via orthology, IEA based on CCL20 (Hsa)
- ccl20.S (C-C motif chemokine ligand 20 S homeolog): marker via orthology, IEA based on CCL20 (Hsa)
- ccr2.L (chemokine (C-C motif) receptor 2 L homeolog): marker via orthology, IEA based on CCR2 (Hsa)
- ccr2.S (chemokine (C-C motif) receptor 2 S homeolog): marker via orthology, IEA based on CCR2 (Hsa)
- cd40.L (CD40 molecule, TNF receptor superfamily member 5 L homeolog): marker via orthology, IEA based on CD40 (Hsa)
- cd40.S (CD40 molecule, TNF receptor superfamily member 5 S homeolog): marker via orthology, IEA based on CD40 (Hsa)
- cldn1.L (claudin 1 L homeolog): implicated via orthology, IEA based on CLDN1 (Hsa)
- cldn1.S (claudin 1 S homeolog): implicated via orthology, IEA based on CLDN1 (Hsa)
- cldn23.L (claudin 23 L homeolog): marker via orthology, IEA based on CLDN23 (Hsa)
- col6a5.L (collagen type VI alpha 5 chain L homeolog): implicated via orthology, IEA based on COL6A5 (Hsa)
- col6a5.S (collagen type VI alpha 5 chain S homeolog): implicated via orthology, IEA based on COL6A5 (Hsa)
- ctla4.L (cytotoxic T-lymphocyte associated protein 4 L homeolog): marker via orthology, IEA based on CTLA4 (Hsa) | implicated via orthology, IEA based on CTLA4 (Hsa)
- ctla4.S (cytotoxic T-lymphocyte associated protein 4 S homeolog): implicated via orthology, IEA based on CTLA4 (Hsa) | marker via orthology, IEA based on CTLA4 (Hsa)
- dock8.L (dedicator of cytokinesis 8 L homeolog): implicated via orthology, IEA based on DOCK8 (Hsa)
- f2.L (coagulation factor II, thrombin L homeolog): marker via orthology, IEA based on F2 (Hsa)
- f2.S (coagulation factor II, thrombin S homeolog): marker via orthology, IEA based on F2 (Hsa)
- gstm1.S (glutathione S-transferase mu 1 S homeolog): implicated via orthology, IEA based on GSTM1 (Hsa)
- gstp1.L (glutathione S-transferase pi 1 L homeolog): implicated via orthology, IEA based on GSTP1 (Hsa)
- gstt1.L (glutathione S-transferase theta 1 L homeolog): implicated via orthology, IEA based on GSTT1 (Hsa)
- havcr1.L (hepatitis A virus cellular receptor 1 L homeolog): implicated via orthology, IEA based on HAVCR1 (Hsa)
- hnmt.L (histamine N-methyltransferase L homeolog): implicated via orthology, IEA based on HNMT (Hsa)
- hnmt.S (histamine N-methyltransferase S homeolog): implicated via orthology, IEA based on HNMT (Hsa)
- ifng.L (interferon gamma L homeolog): marker via orthology, IEA based on IFNG (Hsa)
- ifng.S (interferon gamma S homeolog): marker via orthology, IEA based on IFNG (Hsa)
- il13ra1.L (interleukin 13 receptor subunit alpha 1 L homeolog): marker via orthology, IEA based on IL13RA1 (Hsa)
- il13ra1.S (interleukin 13 receptor subunit alpha 1 S homeolog): marker via orthology, IEA based on IL13RA1 (Hsa)
- il13ra2.L (interleukin 13 receptor subunit alpha 2 L homeolog): marker via orthology, IEA based on IL13RA2 (Hsa)
- il13ra2.S (interleukin 13 receptor subunit alpha 2 S homeolog): marker via orthology, IEA based on IL13RA2 (Hsa)
- il18.L (interleukin 18 gene 1 L homeolog): marker via orthology, IEA based on IL18 (Hsa) | implicated via orthology, IEA based on IL18 (Hsa)
- il18.S (interleukin 18 gene 1 S homeolog): implicated via orthology, IEA based on IL18 (Hsa) | marker via orthology, IEA based on IL18 (Hsa)
- il21r.L (interleukin 21 receptor L homeolog): marker via orthology, IEA based on IL21R (Hsa)
- il21r.S (interleukin 21 receptor S homeolog): marker via orthology, IEA based on IL21R (Hsa)
- il4r.L (interleukin 4 receptor L homeolog): implicated via orthology, IEA based on IL4R (Hsa)
- il4r.S (interleukin 4 receptor S homeolog): implicated via orthology, IEA based on IL4R (Hsa)
- mbl2.L (mannose binding lectin 2 L homeolog): implicated via orthology, IEA based on MBL2 (Hsa)
- ngf.L (nerve growth factor L homeolog): marker via orthology, IEA based on NGF (Hsa)
- ngf.S (nerve growth factor S homeolog): marker via orthology, IEA based on NGF (Hsa)
- ngfr.L (nerve growth factor receptor L homeolog): marker via orthology, IEA based on NGFR (Hsa)
- ngfr.S (nerve growth factor receptor S homeolog): marker via orthology, IEA based on NGFR (Hsa)
- nod1.S (nucleotide binding oligomerization domain containing 1 S homeolog): implicated via orthology, IEA based on NOD1 (Hsa)
- nod1p.L: implicated via orthology, IEA based on NOD1 (Hsa)
- npsr1.L (neuropeptide S receptor 1 L homeolog): implicated via orthology, IEA based on NPSR1 (Hsa)
- nr1i2.L (nuclear receptor subfamily 1 group I member 2 L homeolog): implicated via orthology, IEA based on NR1I2 (Hsa)
- nr1i2.S (nuclear receptor subfamily 1 group I member 2 S homeolog): implicated via orthology, IEA based on NR1I2 (Hsa)
- ntrk1.L (neurotrophic receptor tyrosine kinase 1 L homeolog): marker via orthology, IEA based on NTRK1 (Hsa)
- ntrk1.S (neurotrophic receptor tyrosine kinase 1 S homeolog): marker via orthology, IEA based on NTRK1 (Hsa)
- pcdh1.L (protocadherin 1 L homeolog): implicated via orthology, IEA based on PCDH1 (Hsa)
- pcdh1.S (protocadherin 1 S homeolog): implicated via orthology, IEA based on PCDH1 (Hsa)
- selp.L (selectin P L homeolog): implicated via orthology, IEA based on SELP (Hsa)
- selp.S (selectin P S homeolog): implicated via orthology, IEA based on SELP (Hsa)
- shoc2.L (SHOC2 leucine-rich repeat scaffold protein L homeolog): implicated via orthology, IEA based on SHOC2 (Hsa)
- shoc2.S (SHOC2 leucine-rich repeat scaffold protein S homeolog): implicated via orthology, IEA based on SHOC2 (Hsa)
- stat6.L (signal transducer and activator of transcription 6 L homeolog): implicated via orthology, IEA based on STAT6 (Hsa)
- stat6.S (signal transducer and activator of transcription 6 S homeolog): implicated via orthology, IEA based on STAT6 (Hsa)
- tgfb1.L (transforming growth factor beta 1 L homeolog): implicated via orthology, IEA based on TGFB1 (Hsa)
- tgfb1.S (transforming growth factor beta 1 S homeolog): implicated via orthology, IEA based on TGFB1 (Hsa)
- timd4.L (T cell immunoglobulin and mucin domain containing 4 L homeolog): implicated via orthology, IEA based on TIMD4 (Hsa)
- tlr2.L (toll like receptor 2 L homeolog): implicated via orthology, IEA based on TLR2 (Hsa)
- tlr2.S (toll like receptor 2 S homeolog): implicated via orthology, IEA based on TLR2 (Hsa)
- tlr7.L (toll like receptor 7 L homeolog): implicated via orthology, IEA based on TLR7 (Hsa)
- tlr8.L (toll like receptor 8 L homeolog): implicated via orthology, IEA based on TLR8 (Hsa)
- tnf.L (tumor necrosis factor L homeolog): implicated via orthology, IEA based on TNF (Hsa)
- tnf.S (tumor necrosis factor S homeolog): implicated via orthology, IEA based on TNF (Hsa)
- tnfaip6.L (TNF alpha induced protein 6 L homeolog): marker via orthology, IEA based on TNFAIP6 (Hsa)
- tnfaip6.S (TNF alpha induced protein 6 S homeolog): marker via orthology, IEA based on TNFAIP6 (Hsa)
- vdr.L (vitamin D receptor L homeolog): implicated via orthology, IEA based on VDR (Hsa)
- vdr.S (vitamin D receptor S homeolog): implicated via orthology, IEA based on VDR (Hsa)

Disease: atopic dermatitis
An allergic contact dermatitis that is a chronically relapsing inflammatory allergic response located in the skin that causes itching and flaking.
Identifier: DOID:3310
Synonyms: allergic dermatitis; ATOD; atopic dermatitides; atopic eczema; atopic neurodermatitides; atopic neurodermatitis
Parent terms: is a allergic contact dermatitis; is a Immediate Hypersensitivity; is a Genetic Skin Diseases
